# clathrin coat of trans-golgi network vesicle

Organism: Homo sapiens
Source: Harmonizome dataset COMPARTMENTS Text-mining Protein Localization Evidence Scores
Set type: cellular component
Association: protein-cellular component associations from automated text-mining of biomedical literature
Measurement: association by text-mining

A clathrin coat found on a vesicle of the trans-Golgi network. (Gene Ontology, GO_0030130)

Genes (125):
- MYO1G (myosin IG)
- ARHGAP45 (Rho GTPase activating protein 45)
- AKAP13 (A-kinase anchoring protein 13)
- KRT38 (keratin 38)
- HLA-A (major histocompatibility complex, class I, A)
- KRT37 (keratin 37)
- KRT36 (keratin 36)
- ADORA3 (adenosine A3 receptor)
- ARHGAP23 (Rho GTPase activating protein 23)
- ARHGAP20 (Rho GTPase activating protein 20)
- ARHGAP25 (Rho GTPase activating protein 25)
- ARHGAP12 (Rho GTPase activating protein 12)
- ARHGAP19 (Rho GTPase activating protein 19)
- UGT2B17 (UDP glucuronosyltransferase family 2 member B17)
- ARHGAP22 (Rho GTPase activating protein 22)
- ARHGAP9 (Rho GTPase activating protein 9)
- HLA-C (major histocompatibility complex, class I, C)
- SRGAP1 (SLIT-ROBO Rho GTPase activating protein 1)
- ARHGAP6 (Rho GTPase activating protein 6)
- ARHGAP26 (Rho GTPase activating protein 26)
- GMIP (GEM interacting protein)
- CORO7 (coronin 7)
- RCAN1 (regulator of calcineurin 1)
- MGAM (maltase-glucoamylase)
- CHN1 (chimerin 1)
- ST8SIA5 (ST8 alpha-N-acetyl-neuraminide alpha-2,8-sialyltransferase 5)
- ARHGAP27 (Rho GTPase activating protein 27)
- ABCA7 (ATP binding cassette subfamily A member 7)
- AP1G1 (adaptor related protein complex 1 subunit gamma 1)
- SRGAP3 (SLIT-ROBO Rho GTPase activating protein 3)
- ARHGAP15 (Rho GTPase activating protein 15)
- ARHGAP24 (Rho GTPase activating protein 24)
- ARHGAP17 (Rho GTPase activating protein 17)
- IGLV1-50 (immunoglobulin lambda variable 1-50 (non-functional))
- ARHGAP5 (Rho GTPase activating protein 5)
- RHOU (ras homolog family member U)
- ARHGAP4 (Rho GTPase activating protein 4)
- HAL (histidine ammonia-lyase)
- PIK3R1 (phosphoinositide-3-kinase regulatory subunit 1)
- PIK3R2 (phosphoinositide-3-kinase regulatory subunit 2)
- MAFG (MAF bZIP transcription factor G)
- HBA1 (hemoglobin subunit alpha 1)
- HBA2 (hemoglobin subunit alpha 2)
- AP1B1 (adaptor related protein complex 1 subunit beta 1)
- CST3 (cystatin C)
- ARF1 (ARF GTPase 1)
- ARHGAP10 (Rho GTPase activating protein 10)
- MIDN (midnolin)
- A2M (alpha-2-macroglobulin)
- STARD8 (StAR related lipid transfer domain containing 8)
- CHN2 (chimerin 2)
- PGRMC1 (progesterone receptor membrane component 1)
- ARHGAP21 (Rho GTPase activating protein 21)
- CSTA (cystatin A)
- ST8SIA6 (ST8 alpha-N-acetyl-neuraminide alpha-2,8-sialyltransferase 6)
- RACGAP1 (Rac GTPase activating protein 1)
- RABEP1 (rabaptin, RAB GTPase binding effector protein 1)
- KRT32 (keratin 32)
- SCNN1G (sodium channel epithelial 1 subunit gamma)
- KRT35 (keratin 35)
- KIF13A (kinesin family member 13A)
- HSPA4 (heat shock protein family A (Hsp70) member 4)
- TRAC (T cell receptor alpha constant)
- GSTM1 (glutathione S-transferase mu 1)
- ARHGAP18 (Rho GTPase activating protein 18)
- SIGLEC7 (sialic acid binding Ig like lectin 7)
- PRB3 (proline rich protein BstNI subfamily 3)
- AP2B1 (adaptor related protein complex 2 subunit beta 1)
- UTY (ubiquitously transcribed tetratricopeptide repeat containing, Y-linked)
- AP1AR (adaptor related protein complex 1 associated regulatory protein)
- ADORA2B (adenosine A2b receptor)
- MAFF (MAF bZIP transcription factor F)
- SYNRG (synergin gamma)
- GCM2 (GCM transcription factor 2)
- TSPAN7 (tetraspanin 7)
- ST8SIA4 (ST8 alpha-N-acetyl-neuraminide alpha-2,8-sialyltransferase 4)
- ULBP2 (UL16 binding protein 2)
- HSPA8 (heat shock protein family A (Hsp70) member 8)
- KRT75 (keratin 75)
- BOLL (boule RNA binding protein)
- BCL2A1 (BCL2 related protein A1)
- MAF (MAF bZIP transcription factor)
- KRT31 (keratin 31)
- CTSH (cathepsin H)
- SLC2A8 (solute carrier family 2 member 8)
- AP1M1 (adaptor related protein complex 1 subunit mu 1)
- TGOLN2 (trans-golgi network protein 2)
- PPAN (peter pan homolog)
- CD207 (CD207 molecule)
- TECR (trans-2,3-enoyl-CoA reductase)
- SLC2A12 (solute carrier family 2 member 12)
- GADD45A (growth arrest and DNA damage inducible alpha)
- GSAP (gamma-secretase activating protein)
- ARHGAP1 (Rho GTPase activating protein 1)
- HLA-DQB1 (major histocompatibility complex, class II, DQ beta 1)
- MAFB (MAF bZIP transcription factor B)
- C19orf48P (chromosome 19 open reading frame 48, pseudogene)
- RPS13 (ribosomal protein S13)
- ITGA2 (integrin subunit alpha 2)
- CABIN1 (calcineurin binding protein 1)
- SPINT1 (serine peptidase inhibitor, Kunitz type 1)
- AP1M2 (adaptor related protein complex 1 subunit mu 2)
- HAS1 (hyaluronan synthase 1)
- KRT83 (keratin 83)
- NDN (necdin, MAGE family member)
- HLA-DRB1 (major histocompatibility complex, class II, DR beta 1)
- CAT (catalase)
- OSGEP (O-sialoglycoprotein endopeptidase)
- HPD (4-hydroxyphenylpyruvate dioxygenase)
- GGA3 (golgi associated, gamma adaptin ear containing, ARF binding protein 3)
- CTSL (cathepsin L)
- HLA-B (major histocompatibility complex, class I, B)
- DDIT3 (DNA damage inducible transcript 3)
- GCDH (glutaryl-CoA dehydrogenase)
- CD80 (CD80 molecule)
- TARP (TCR gamma alternate reading frame protein)
- FYB1 (FYN binding protein 1)
- CTSB (cathepsin B)
- SLPI (secretory leukocyte peptidase inhibitor)
- IL2 (interleukin 2)
- FIG4 (FIG4 phosphoinositide 5-phosphatase)
- M6PR (mannose-6-phosphate receptor, cation dependent)
- C4A (complement C4A (Chido/Rodgers blood group))
- SORL1 (sortilin related receptor 1)
- KCNJ3 (potassium inwardly rectifying channel subfamily J member 3)
